Organism: Homo sapiens
Source: Harmonizome dataset InterPro Predicted Protein Domain Annotations
Set type: protein domain
Association: protein-protein domain associations by sequence similarity to domain signatures
Measurement: association by computational motif search

Genes (12):
KCNH4, KCNH7, KCNH5, KCNH6, KCNH2, HCN2, HCN3, KCNH8, HCN4, KCNH1, HCN1, KCNH3

Set: Potassium channel, voltage-dependent, EAG/ELK/ERG
Link: https://www.ebi.ac.uk/interpro/entry/IPR003938
